Organism: Drosophila melanogaster
Source: Alliance of Genome Resources disease annotations
Evidence codes: IEA electronic annotation

Associated genes (5):
- eg (eagle): marker via orthology, IEA based on ESR1 (Hsa)
- lok (loki): implicated via orthology, IEA based on CHEK2 (Hsa)
- Mlh1 (Mlh1): marker via orthology, IEA based on MLH1 (Hsa)
- p53 (p53): marker via orthology, IEA based on TP53 (Hsa), TP73 (Hsa), Tp53 (Rno)
- spel1 (spellchecker1): marker via orthology, IEA based on MSH2 (Hsa)

Further genes annotated to more specific terms (5):
14-3-3zeta, Akt, Nos, stg, twe

Disease: vulvar disease
A female reproductive system disease that is located in the vulva.
Identifier: DOID:2059
Synonyms: vulvar diseases
Parent terms: is a female reproductive system disease
Child terms with annotated genes: Vulvar Neoplasms (5)
